Relations of Homo sapiens RPS12 in curated interaction databases, through Pathway Commons

RPS12 interacts with AAR2 (BioGRID) [PMID 28515276]; ABCE1 (BioGRID) [PMID 25659154]; ACO2 (BioGRID) [PMID 27684187]; ACTB (IntAct) [PMID 15047060]; ACTC1 (BioGRID) [PMID 30890647]; AGO4 (IntAct) [PMID 19167051]; ANLN (BioGRID) [PMID 31586073]; ANXA1 (IntAct) [PMID 15047060]; ANXA2 (IntAct) [PMID 15047060]; ANXA6 (IntAct) [PMID 15047060]; APP (BioGRID) [PMID 21832049]; ATG12 (BioGRID) [PMID 35271311]; ATG13 (BioGRID) [PMID 35271311]; ATG16L1 (BioGRID) [PMID 30196744]; ATG4B (BioGRID) [PMID 35271311]; ATP5F1A (IntAct) [PMID 15047060]; ATXN3 (BioGRID) [PMID 30455355]; AURKB (BioGRID) [PMID 31586073]; BAG1 (BioGRID) [PMID 34428256]; BAG3 (BioGRID) [PMID 23824909]; BAP1 (BioGRID) [PMID 34591877, 35446349]; BCL7A (IntAct/BioGRID) [PMID 30021884]; BIRC3 (BioGRID) [PMID 30948266]; BRCA1 (BioGRID) [PMID 26831064]; BRD3 (BioGRID) [PMID 30554943].
RPS12 interacts with BTF3 (BioGRID) [PMID 33644029]; CAPRIN1 (BioGRID) [PMID 35271311]; CAPZB (BioGRID) [PMID 35271311]; CBX1 (IntAct/BioGRID) [PMID 26496610]; CBX8 (IntAct/BioGRID) [PMID 26496610]; CCNF (BioGRID) [PMID 36114006]; CD4 (IntAct/BioGRID) [PMID 15047060]; CDC14B (BioGRID) [PMID 27432908]; CDC42 (BioGRID) [PMID 31871319]; CDK2 (BioGRID) [PMID 21319273]; CEP135 (IntAct) [PMID 35709258]; CEP250 (BioGRID) [PMID 23443559]; CEP63 (IntAct) [PMID 35709258]; CFTR (IntAct/BioGRID) [PMID 26618866, 29924966, 36012204]; CHD3 (BioGRID) [PMID 28977666]; CHD4 (BioGRID) [PMID 28977666]; CHMP4B (BioGRID) [PMID 31586073]; CHMP4C (BioGRID) [PMID 31586073]; CIC (BioGRID) [PMID 29844126]; CIT (BioGRID) [PMID 31586073]; CSNK2A1 (BioGRID) [PMID 35271311]; CSNK2A2 (BioGRID) [PMID 35271311]; CTBP1 (IntAct) [PMID 31041561]; CTCF (BioGRID) [PMID 35271311]; CUL1 (IntAct/BioGRID) [PMID 21145461].
RPS12 interacts with CUL3 (IntAct/BioGRID) [PMID 21145461, 35563538]; CYLD (BioGRID) [PMID 27591049]; DCAF13 (BioGRID) [PMID 37689310]; DCPS (BioGRID) [PMID 29478914]; DDRGK1 (BioGRID) [PMID 32807901]; DDX3X (IntAct/BioGRID) [PMID 15047060, 35831314]; DDX5 (IntAct) [PMID 15047060]; DDX6 (BioGRID) [PMID 35271311]; DHRS2 (IntAct) [PMID 15047060]; DIMT1 (BioGRID) [PMID 27684187]; DNAJC15 (BioGRID) [PMID 33957083]; DNAJC19 (BioGRID) [PMID 33957083]; DNAJC2 (BioGRID) [PMID 35271311]; DNAJC8 (BioGRID) [PMID 33957083]; DOT1L (BioGRID) [PMID 35850772]; DYNC1LI1 (BioGRID) [PMID 22863883]; ECT2 (BioGRID) [PMID 31586073]; EEF1B2 (IntAct) [PMID 15047060]; EFTUD2 (BioGRID) [PMID 28515276]; EIF2D (BioGRID) [PMID 35831314]; EIF2S2 (BioGRID) [PMID 27082860]; EIF2S3 (BioGRID) [PMID 35271311]; EIF3A (BioGRID) [PMID 22863883]; EIF3B (IntAct/BioGRID) [PMID 15047060, 35271311]; EIF3C (IntAct) [PMID 15047060].
RPS12 interacts with EIF3CL (BioGRID) [PMID 22863883]; EIF3D (IntAct/BioGRID) [PMID 15047060, 22863883]; EIF3E (IntAct/BioGRID) [PMID 15047060, 22863883, 26496610]; EIF3I (IntAct) [PMID 15047060]; EIF3K (IntAct) [PMID 15047060]; EIF3M (IntAct) [PMID 15047060]; EIF4A2 (IntAct) [PMID 15047060]; EIF4B (BioGRID) [PMID 29228324]; EMC4 (BioGRID) [PMID 35271311]; EMC8 (BioGRID) [PMID 35271311]; EMC9 (BioGRID) [PMID 35271311]; ENO1 (IntAct) [PMID 15047060]; ENY2 (BioGRID) [PMID 35271311]; ESR1 (IntAct/BioGRID) [PMID 21182205, 25604459]; ESR2 (IntAct/BioGRID) [PMID 25604459, 29509190]; FANCD2 (BioGRID) [PMID 31180492]; FARSB (IntAct) [PMID 15047060]; FAU (IntAct/BioGRID) [PMID 26344197, 29143818]; FBP1 (BioGRID) [PMID 32041737]; FBXO7 (BioGRID) [PMID 27503909]; FHIP2B (IntAct) [PMID 34882091]; FN1 (BioGRID) [PMID 19738201]; FOLR1 (BioGRID) [PMID 34185411]; FOXO1 (BioGRID) [PMID 36964488]; FTH1 (BioGRID) [PMID 35271311].
RPS12 interacts with FZR1 (BioGRID) [PMID 33306668]; G3BP1 (BioGRID) [PMID 35271311]; G3BP2 (BioGRID) [PMID 35271311]; GAPDH (IntAct) [PMID 15047060, 27184079]; GCH1 (IntAct/BioGRID) [PMID 30021884]; GNAI2 (IntAct) [PMID 15047060]; GSPT1 (BioGRID) [PMID 35271311]; H2BC10 (IntAct) [PMID 15047060]; H2BC4 (IntAct) [PMID 15047060]; H2BC6 (IntAct) [PMID 15047060]; H2BC7 (IntAct) [PMID 15047060]; H2BC8 (IntAct) [PMID 15047060]; H3C1 (BioGRID) [PMID 26527279]; H3C10 (BioGRID) [PMID 26527279]; H3C11 (BioGRID) [PMID 26527279]; H3C12 (BioGRID) [PMID 26527279]; H3C2 (BioGRID) [PMID 26527279]; H3C3 (BioGRID) [PMID 26527279]; H3C4 (BioGRID) [PMID 26527279]; H3C6 (BioGRID) [PMID 26527279]; H3C7 (BioGRID) [PMID 26527279]; H3C8 (BioGRID) [PMID 26527279]; H4C1 (BioGRID) [PMID 30804502]; H4C11 (BioGRID) [PMID 30804502]; H4C12 (BioGRID) [PMID 30804502].
RPS12 interacts with H4C13 (BioGRID) [PMID 30804502]; H4C14 (BioGRID) [PMID 30804502]; H4C15 (BioGRID) [PMID 30804502]; H4C16 (BioGRID) [PMID 30804502]; H4C2 (BioGRID) [PMID 30804502]; H4C3 (BioGRID) [PMID 30804502]; H4C4 (BioGRID) [PMID 30804502]; H4C5 (BioGRID) [PMID 30804502]; H4C6 (BioGRID) [PMID 30804502]; H4C8 (BioGRID) [PMID 30804502]; H4C9 (BioGRID) [PMID 30804502]; HDAC4 (BioGRID) [PMID 27684187]; HDAC6 (BioGRID) [PMID 35676659]; HEXIM1 (BioGRID) [PMID 29845934]; HMGB1 (IntAct/BioGRID) [PMID 29721183]; HNRNPA1 (IntAct) [PMID 15047060]; HNRNPA2B1 (IntAct) [PMID 15047060]; HNRNPD (IntAct/BioGRID) [PMID 15047060, 22863883]; HNRNPH1 (IntAct) [PMID 15047060]; HNRNPU (IntAct/BioGRID) [PMID 26496610]; HSP90AA1 (IntAct) [PMID 15047060]; HSP90AB1 (IntAct) [PMID 15047060]; HSPA5 (BioGRID) [PMID 36042349]; HSPA8 (IntAct/BioGRID) [PMID 15047060, 27684187]; HSPD1 (IntAct) [PMID 15047060].
RPS12 interacts with HTT (IntAct) [PMID 32814053]; IKBKG (IntAct/BioGRID) [PMID 20098747]; INS (BioGRID) [PMID 32457219]; INSIG1 (BioGRID) [PMID 32322062]; INSIG2 (BioGRID) [PMID 32322062]; ITFG1 (BioGRID) [PMID 25437307]; JUN (IntAct) [PMID 25609649]; KIF14 (BioGRID) [PMID 31586073]; KIF20A (BioGRID) [PMID 31586073]; KIF23 (BioGRID) [PMID 31586073]; KPNB1 (IntAct) [PMID 15047060]; LARP1 (BioGRID) [PMID 22863883]; LARP4 (BioGRID) [PMID 35831314]; LARP7 (BioGRID) [PMID 29845934]; LCK (IntAct) [PMID 15047060]; LIG1 (BioGRID) [PMID 35831314]; LIN28A (IntAct) [PMID 34816099]; LOXL2 (BioGRID) [PMID 31409639]; LRPPRC (IntAct) [PMID 15047060]; LRRK2 (IntAct) [PMID 31046837]; MAP3K14 (IntAct) [PMID 14743216]; MAPT (IntAct) [PMID 35063084]; MARCKS (BioGRID) [PMID 30942445]; MCM2 (BioGRID) [PMID 25963833]; MCTS1 (BioGRID) [PMID 35831314].
RPS12 interacts with MEN1 (BioGRID) [PMID 35850772]; MEPCE (BioGRID) [PMID 29845934]; METAP2 (BioGRID) [PMID 35271311]; MEX3C (IntAct) [PMID 22863774]; MME (IntAct) [PMID 15047060]; MYC (BioGRID) [PMID 35013218, 36424410]; MYCN (BioGRID) [PMID 35013218]; MYL12A (IntAct) [PMID 15047060]; MYL6 (IntAct) [PMID 15047060]; NAA40 (BioGRID) [PMID 33916271]; NAE1 (BioGRID) [PMID 35831314]; NCAPH (BioGRID) [PMID 35271311]; NCL (IntAct/BioGRID) [PMID 15047060, 27049334]; NDUFS6 (BioGRID) [PMID 22939629]; NEK4 (IntAct/BioGRID) [PMID 25798074]; NFX1 (BioGRID) [PMID 31059266]; NFYB (BioGRID) [PMID 35831314]; NINL (BioGRID) [PMID 26485645]; NOP56 (IntAct/BioGRID) [PMID 26496610, 35831314]; NPM1 (IntAct/BioGRID) [PMID 15047060, 23402259]; NR2C2 (BioGRID) [PMID 30463901]; PAFAH1B1 (BioGRID) [PMID 37689310]; PAK4 (IntAct) [PMID 29100370]; PAN2 (BioGRID) [PMID 23398456]; PCBD1 (IntAct) [PMID 20195357].
RPS12 interacts with PDZD8 (BioGRID) [PMID 35271311]; PHB1 (IntAct) [PMID 15047060]; PIH1D1 (BioGRID) [PMID 28515276]; PLEKHA4 (BioGRID) [PMID 31091453]; PNO1 (BioGRID) [PMID 22863883]; PPM1B (BioGRID) [PMID 37506885]; PPP1CC (BioGRID) [PMID 30344098]; PPT1 (BioGRID) [PMID 26217791]; PRC1 (BioGRID) [PMID 31586073]; PRDX5 (BioGRID) [PMID 22939629]; PRKCZ (BioGRID) [PMID 29491746]; PRKN (BioGRID) [PMID 32929329, 35256949, 35509820]; PRNP (BioGRID) [PMID 36543142]; PRPF8 (BioGRID) [PMID 28515276]; PSMC6 (BioGRID) [PMID 22863883]; PSMD1 (BioGRID) [PMID 22863883]; PSMD2 (BioGRID) [PMID 22863883]; PSMD4 (BioGRID) [PMID 22863883]; PSMD8 (BioGRID) [PMID 22863883]; PTP4A1 (BioGRID) [PMID 27432908]; PTPN7 (BioGRID) [PMID 27432908]; PYM1 (BioGRID) [PMID 22863883]; RABGAP1L (BioGRID) [PMID 35831314]; RACK1 (IntAct/BioGRID) [PMID 15047060, 22863883, 27184079, 29143818, 35271311]; RAN (IntAct) [PMID 15047060].
RPS12 interacts with RANBP9 (BioGRID) [PMID 22863883]; RARA (BioGRID) [PMID 23402259]; RBM39 (BioGRID) [PMID 35271311]; RBM42 (BioGRID) [PMID 35271311]; RBM8A (BioGRID) [PMID 35271311]; RC3H1 (BioGRID) [PMID 30209976]; RC3H2 (BioGRID) [PMID 30209976]; RCHY1 (BioGRID) [PMID 34091597]; RECQL4 (BioGRID) [PMID 29229926]; RHOA (BioGRID) [PMID 31871319]; RHOB (BioGRID) [PMID 31871319]; RHOBTB2 (BioGRID) [PMID 31871319]; RHOF (BioGRID) [PMID 31871319]; RHOH (BioGRID) [PMID 31871319]; RHOJ (BioGRID) [PMID 31871319]; RHOU (BioGRID) [PMID 31871319]; RHOV (BioGRID) [PMID 31871319]; RIGI (BioGRID) [PMID 32513696]; RIN3 (IntAct/BioGRID) [PMID 32552912]; RND1 (BioGRID) [PMID 31871319]; RND2 (BioGRID) [PMID 31871319]; RNF113A (BioGRID) [PMID 35819319]; RNF2 (BioGRID) [PMID 24457600]; RNF213 (IntAct/BioGRID) [PMID 30833792]; RNF31 (BioGRID) [PMID 27545878].
RPS12 interacts with RPL10 (IntAct/BioGRID) [PMID 26344197, 26496610]; RPL10A (IntAct/BioGRID) [PMID 22939629, 26344197, 29143818]; RPL10L (IntAct/BioGRID) [PMID 22939629, 29143818]; RPL11 (IntAct/BioGRID) [PMID 15047060, 22939629, 26344197, 29143818]; RPL12 (BioGRID) [PMID 22939629, 26344197]; RPL13 (IntAct/BioGRID) [PMID 26344197, 29143818]; RPL13A (IntAct/BioGRID) [PMID 26344197, 29143818]; RPL14 (IntAct/BioGRID) [PMID 22939629, 26344197, 29143818]; RPL15 (IntAct/BioGRID) [PMID 22939629, 26344197, 29143818]; RPL17 (IntAct/BioGRID) [PMID 22939629, 29143818]; RPL18 (IntAct/BioGRID) [PMID 15047060, 22939629, 26344197, 29143818]; RPL18A (IntAct/BioGRID) [PMID 22939629, 26344197, 29143818]; RPL19 (IntAct/BioGRID) [PMID 22939629, 26344197, 29143818, 35271311]; RPL21 (IntAct/BioGRID) [PMID 22939629, 26344197, 29143818]; RPL22 (IntAct/BioGRID) [PMID 15047060, 26344197, 29143818]; RPL23 (IntAct/BioGRID) [PMID 22939629, 26344197, 29143818]; RPL23A (IntAct/BioGRID) [PMID 26344197, 29143818]; RPL24 (IntAct/BioGRID) [PMID 22939629, 26344197, 29143818]; RPL26 (IntAct) [PMID 29143818]; RPL27 (IntAct/BioGRID) [PMID 26344197, 29143818]; RPL27A (IntAct/BioGRID) [PMID 26344197, 29143818]; RPL28 (IntAct) [PMID 29143818]; RPL29 (IntAct/BioGRID) [PMID 22939629, 29143818]; RPL3 (IntAct/BioGRID) [PMID 26344197, 29143818]; RPL30 (IntAct/BioGRID) [PMID 26344197, 29143818].
RPS12 interacts with RPL31 (IntAct/BioGRID) [PMID 22939629, 26344197, 29143818, 33961781]; RPL32 (IntAct) [PMID 29143818]; RPL34 (IntAct) [PMID 29143818]; RPL35 (IntAct/BioGRID) [PMID 22863883, 26344197, 29143818, 33961781]; RPL35A (IntAct/BioGRID) [PMID 26344197, 29143818]; RPL36 (IntAct/BioGRID) [PMID 26344197, 29143818]; RPL36A (IntAct) [PMID 29143818]; RPL37 (IntAct) [PMID 29143818]; RPL37A (IntAct/BioGRID) [PMID 22939629, 26344197, 29143818]; RPL38 (IntAct/BioGRID) [PMID 22939629, 26344197, 29143818]; RPL39 (IntAct) [PMID 29143818]; RPL4 (IntAct/BioGRID) [PMID 22939629, 26344197, 29143818, 35271311]; RPL41 (IntAct) [PMID 29143818]; RPL5 (IntAct/BioGRID) [PMID 22939629, 26344197, 29143818, 35271311]; RPL6 (IntAct/BioGRID) [PMID 22939629, 26344197, 29143818]; RPL7 (IntAct/BioGRID) [PMID 15047060, 22939629, 26344197, 29143818]; RPL7A (IntAct/BioGRID) [PMID 15047060, 22939629, 26344197, 29143818]; RPL8 (IntAct) [PMID 29143818]; RPL9 (IntAct/BioGRID) [PMID 22939629, 26344197, 29143818]; RPL9P7 (IntAct/BioGRID) [PMID 22939629, 26344197, 29143818]; RPL9P8 (IntAct/BioGRID) [PMID 22939629, 26344197, 29143818]; RPLP0 (IntAct/BioGRID) [PMID 15047060, 26344197]; RPLP0P6 (BioGRID) [PMID 22939629]; RPLP1 (IntAct) [PMID 15047060]; RPS10 (IntAct/BioGRID) [PMID 15047060, 22863883, 26344197, 29143818, 30021884, 33961781 and 1 more].
RPS12 interacts with RPS11 (IntAct/BioGRID) [PMID 20951136, 22863883, 22939629, 26344197, 29143818, 35271311]; RPS13 (IntAct/BioGRID) [PMID 15047060, 22863883, 22939629, 26344197, 29143818]; RPS14 (IntAct/BioGRID) [PMID 20951136, 22863883, 26344197, 29143818, 35831314]; RPS15 (IntAct/BioGRID) [PMID 29143818, 35831314]; RPS15A (IntAct/BioGRID) [PMID 22863883, 22939629, 26344197, 29143818, 35831314]; RPS16 (IntAct/BioGRID) [PMID 20951136, 22863883, 22939629, 26344197, 29143818]; RPS17 (IntAct) [PMID 20951136, 29143818]; RPS18 (IntAct/BioGRID) [PMID 15047060, 22863883, 26344197, 29143818]; RPS19 (IntAct/BioGRID) [PMID 15047060, 20951136, 22863883, 22939629, 26344197, 29143818 and 1 more]; RPS2 (IntAct/BioGRID) [PMID 22863883, 22939629, 26344197, 29143818, 35831314]; RPS20 (IntAct/BioGRID) [PMID 20951136, 22863883, 26344197, 29143818, 35831314]; RPS21 (IntAct/BioGRID) [PMID 20951136, 22939629, 29143818, 35831314]; RPS23 (IntAct/BioGRID) [PMID 22863883, 22939629, 26344197, 29143818, 35831314]; RPS24 (IntAct/BioGRID) [PMID 15047060, 22863883, 22939629, 29143818]; RPS25 (IntAct/BioGRID) [PMID 20951136, 22863883, 26344197, 29143818, 35831314]; RPS26 (IntAct/BioGRID) [PMID 20951136, 22863883, 22939629, 26344197, 29143818]; RPS27 (IntAct/BioGRID) [PMID 22863883, 29143818, 35831314]; RPS27A (IntAct/BioGRID) [PMID 22939629, 29143818]; RPS27L (BioGRID) [PMID 22939629]; RPS28 (IntAct/BioGRID) [PMID 20951136, 22863883, 22939629, 29143818, 35831314]; RPS29 (IntAct/BioGRID) [PMID 20951136, 22863883, 29143818]; RPS3 (IntAct/BioGRID) [PMID 22863883, 22939629, 26344197, 29143818, 35831314]; RPS3A (IntAct/BioGRID) [PMID 15047060, 22863883, 22939629, 26344197, 29143818, 33961781 and 1 more]; RPS4X (IntAct/BioGRID) [PMID 6188845, 15047060, 22863883, 22939629, 26344197, 29143818]; RPS5 (IntAct/BioGRID) [PMID 22863883, 22939629, 26344197, 29143818].
RPS12 interacts with RPS6 (IntAct/BioGRID) [PMID 22863883, 22939629, 26344197, 29143818, 29568061, 35831314]; RPS6KB1 (BioGRID) [PMID 35831314]; RPS7 (IntAct/BioGRID) [PMID 15047060, 22863883, 26344197, 29143818, 35831314]; RPS8 (IntAct/BioGRID) [PMID 15047060, 22863883, 22939629, 26344197, 29143818]; RPS9 (IntAct/BioGRID) [PMID 15047060, 22863883, 26344197, 29143818]; RPSA (IntAct/BioGRID) [PMID 15047060, 22863883, 26344197, 29143818, 35831314]; RRP1B (IntAct) [PMID 20926688]; RRS1 (IntAct/BioGRID) [PMID 28514442]; RYBP (IntAct) [PMID 34316702]; SEC61B (BioGRID) [PMID 35271311]; SIRT7 (BioGRID) [PMID 22586326]; SLFN11 (BioGRID) [PMID 33536335]; SMU1 (BioGRID) [PMID 37689310]; SMURF1 (BioGRID) [PMID 23184937]; SNCA (BioGRID) [PMID 36634849]; SNRNP70 (BioGRID) [PMID 29802200]; SOX2 (BioGRID) [PMID 21280222]; SPRTN (BioGRID) [PMID 33567341]; SRP19 (BioGRID) [PMID 35271311]; SRP68 (BioGRID) [PMID 35271311]; SRP72 (BioGRID) [PMID 35271311]; SSRP1 (IntAct) [PMID 15047060]; STAU1 (BioGRID) [PMID 30948266, 36232890]; TAX1BP1 (BioGRID) [PMID 33545068]; TGFB1 (BioGRID) [PMID 27684187].
RPS12 interacts with TGOLN2 (BioGRID) [PMID 35696571]; TLE2 (BioGRID) [PMID 37689310]; TNF (BioGRID) [PMID 27545878]; TNIP2 (BioGRID) [PMID 27609421]; TNPO1 (IntAct) [PMID 15047060]; TOP2A (BioGRID) [PMID 35271311]; TRIM25 (BioGRID) [PMID 29117863]; TRIM31 (BioGRID) [PMID 34650049]; TRIM37 (BioGRID) [PMID 33194618]; TRIM67 (BioGRID) [PMID 36215168]; TSR1 (BioGRID) [PMID 22863883]; TUBA1A (IntAct) [PMID 15047060]; TUBB (IntAct) [PMID 15047060]; UBA52 (IntAct) [PMID 29143818]; UBB (IntAct) [PMID 15047060]; UBC (BioGRID) [PMID 16196087]; UBE2M (BioGRID) [PMID 28581483]; UBL4A (BioGRID) [PMID 23246001]; UFL1 (BioGRID) [PMID 32807901]; USP38 (IntAct/BioGRID) [PMID 19615732]; VAMP2 (BioGRID) [PMID 22939629]; VCAM1 (BioGRID) [PMID 19738201]; VDAC1 (IntAct) [PMID 15047060]; VDAC2 (IntAct) [PMID 15047060]; VDAC3 (IntAct) [PMID 15047060].
RPS12 interacts with VIM (IntAct) [PMID 15047060]; WDR5 (BioGRID) [PMID 33022573]; WSB2 (BioGRID) [PMID 37689310]; WWP2 (BioGRID) [PMID 31048545]; YBX1 (IntAct) [PMID 15047060]; ZC3H18 (BioGRID) [PMID 29298432]; ZNF124 (IntAct/BioGRID) [PMID 30021884]; ZNF746 (BioGRID) [PMID 25315684]; ZRANB1 (BioGRID) [PMID 35944360].
RPS12 is in a complex with ACTA2 (CORUM) [PMID 12777385]; ACTG2 (CORUM) [PMID 12777385]; BRIX1 (CORUM) [PMID 12777385]; DDX21 (CORUM) [PMID 12777385]; DHX9 (CORUM) [PMID 12777385]; EBNA1BP2 (CORUM) [PMID 12777385]; EEF1A1 (CORUM) [PMID 12777385]; EEF2 (CORUM) [PMID 12777385]; FAU (IntAct/CORUM) [PMID 14681386, 14681455, 15883184, 25901680, 30075139]; FBL (CORUM) [PMID 12777385]; GNL3 (CORUM) [PMID 12777385]; H1-10 (CORUM) [PMID 12777385]; H1-3 (CORUM) [PMID 12777385]; H2BC14 (CORUM) [PMID 12777385]; HNRNPA1 (CORUM) [PMID 12777385]; HNRNPM (CORUM) [PMID 12777385]; HNRNPU (CORUM) [PMID 12777385]; IGF2BP1 (CORUM) [PMID 12777385]; ILF2 (CORUM) [PMID 12777385]; ILF3 (CORUM) [PMID 12777385]; LUC7L2 (CORUM) [PMID 12777385]; LYAR (CORUM) [PMID 12777385]; MYBBP1A (CORUM) [PMID 12777385]; NAP1L1 (CORUM) [PMID 12777385]; NCL (CORUM) [PMID 12777385].
RPS12 is in a complex with NOLC1 (CORUM) [PMID 12777385]; NOP56 (CORUM) [PMID 12777385]; NOP58 (CORUM) [PMID 12777385]; NPM1 (CORUM) [PMID 12777385]; PWP1 (CORUM) [PMID 12777385]; RACK1 (IntAct) [PMID 14681455, 25901680, 30075139]; RBM28 (CORUM) [PMID 12777385]; RNA18S5 (IntAct) [PMID 14681455, 25901680, 30075139]; RPL10 (CORUM) [PMID 12777385, 14681386]; RPL10A (CORUM) [PMID 12777385, 14681386]; RPL11 (CORUM) [PMID 12777385, 14681386]; RPL12 (CORUM) [PMID 12777385, 14681386]; RPL13 (CORUM) [PMID 12777385, 14681386]; RPL13A (CORUM) [PMID 12777385, 14681386]; RPL14 (CORUM) [PMID 12777385, 14681386]; RPL15 (CORUM) [PMID 12777385, 14681386]; RPL17 (CORUM) [PMID 12777385, 14681386]; RPL18 (CORUM) [PMID 12777385, 14681386]; RPL18A (CORUM) [PMID 12777385, 14681386]; RPL19 (CORUM) [PMID 12777385, 14681386]; RPL21 (CORUM) [PMID 12777385, 14681386]; RPL22 (CORUM) [PMID 12777385, 14681386]; RPL23 (CORUM) [PMID 12777385, 14681386]; RPL23A (CORUM) [PMID 12777385, 14681386]; RPL24 (CORUM) [PMID 12777385, 14681386].
RPS12 is in a complex with RPL26 (CORUM) [PMID 12777385, 14681386]; RPL27 (CORUM) [PMID 12777385, 14681386]; RPL27A (CORUM) [PMID 12777385, 14681386]; RPL28 (CORUM) [PMID 12777385, 14681386]; RPL29 (CORUM) [PMID 12777385, 14681386]; RPL3 (CORUM) [PMID 12777385, 14681386]; RPL30 (CORUM) [PMID 12777385, 14681386]; RPL31 (CORUM) [PMID 12777385, 14681386]; RPL32 (CORUM) [PMID 12777385, 14681386]; RPL34 (CORUM) [PMID 14681386]; RPL35 (CORUM) [PMID 12777385, 14681386]; RPL35A (CORUM) [PMID 12777385, 14681386]; RPL36 (CORUM) [PMID 12777385, 14681386]; RPL36A (CORUM) [PMID 12777385, 14681386]; RPL37 (CORUM) [PMID 14681386]; RPL37A (CORUM) [PMID 12777385, 14681386]; RPL38 (CORUM) [PMID 14681386]; RPL39 (CORUM) [PMID 12777385, 14681386]; RPL4 (CORUM) [PMID 12777385, 14681386]; RPL41 (CORUM) [PMID 14681386]; RPL5 (CORUM) [PMID 12777385, 14681386]; RPL6 (CORUM) [PMID 12777385, 14681386]; RPL7 (CORUM) [PMID 12777385, 14681386]; RPL7A (CORUM) [PMID 12777385, 14681386]; RPL8 (CORUM) [PMID 12777385, 14681386].
RPS12 is in a complex with RPL9 (CORUM) [PMID 12777385, 14681386]; RPL9P7 (CORUM) [PMID 12777385, 14681386]; RPL9P8 (CORUM) [PMID 12777385, 14681386]; RPLP0 (CORUM) [PMID 12777385, 14681386]; RPLP1 (CORUM) [PMID 12777385, 14681386]; RPLP2 (CORUM) [PMID 12777385, 14681386]; RPS10 (IntAct/CORUM) [PMID 14681386, 14681455, 15883184, 25901680, 30075139]; RPS11 (IntAct/CORUM) [PMID 12777385, 14681386, 14681455, 15883184, 25901680, 30075139]; RPS13 (IntAct/CORUM) [PMID 12777385, 14681386, 14681455, 15883184, 25901680, 30075139]; RPS14 (IntAct/CORUM) [PMID 12777385, 14681386, 14681455, 15883184, 25901680, 30075139]; RPS15 (IntAct/CORUM) [PMID 12777385, 14681386, 14681455, 15883184, 25901680, 30075139]; RPS15A (IntAct/CORUM) [PMID 12777385, 14681386, 14681455, 15883184, 25901680, 30075139]; RPS16 (IntAct/CORUM) [PMID 12777385, 14681386, 14681455, 15883184, 25901680, 30075139]; RPS17 (IntAct/CORUM) [PMID 12777385, 14681386, 14681455, 15883184, 25901680, 30075139]; RPS18 (IntAct/CORUM) [PMID 12777385, 14681386, 14681455, 15883184, 25901680, 30075139]; RPS19 (IntAct/CORUM) [PMID 14681386, 14681455, 15883184, 25901680, 30075139]; RPS2 (IntAct/CORUM) [PMID 12777385, 14681386, 14681455, 15883184, 25901680, 30075139]; RPS20 (IntAct/CORUM) [PMID 14681386, 14681455, 15883184, 25901680, 30075139]; RPS21 (IntAct/CORUM) [PMID 14681386, 14681455, 15883184, 25901680, 30075139]; RPS23 (IntAct/CORUM) [PMID 12777385, 14681386, 14681455, 15883184, 25901680, 30075139]; RPS24 (IntAct/CORUM) [PMID 12777385, 14681386, 14681455, 15883184, 25901680, 30075139]; RPS25 (IntAct/CORUM) [PMID 14681386, 14681455, 15883184, 25901680, 30075139]; RPS26 (IntAct/CORUM) [PMID 14681386, 14681455, 15883184, 25901680, 30075139]; RPS27 (CORUM) [PMID 14681386]; RPS27A (IntAct/CORUM) [PMID 14681386, 14681455, 15883184, 25901680, 30075139].
RPS12 is in a complex with RPS28 (IntAct/CORUM) [PMID 14681386, 14681455, 15883184, 25901680, 30075139]; RPS29 (IntAct/CORUM) [PMID 12777385, 14681386, 14681455, 15883184, 25901680, 30075139]; RPS3 (IntAct/CORUM) [PMID 14681386, 14681455, 15883184, 25901680, 30075139]; RPS3A (IntAct/CORUM) [PMID 12777385, 14681386, 14681455, 15883184, 25901680, 30075139]; RPS4X (CORUM) [PMID 14681386, 15883184]; RPS4Y1 (CORUM) [PMID 14681386]; RPS5 (IntAct/CORUM) [PMID 14681386, 14681455, 15883184, 25901680, 30075139]; RPS6 (IntAct/CORUM) [PMID 12777385, 14681386, 14681455, 15883184, 25901680, 30075139]; RPS7 (IntAct/CORUM) [PMID 12777385, 14681386, 14681455, 15883184, 25901680, 30075139]; RPS8 (IntAct/CORUM) [PMID 12777385, 14681386, 14681455, 15883184, 25901680, 30075139]; RPS9 (IntAct/CORUM) [PMID 12777385, 14681386, 14681455, 15883184, 25901680, 30075139]; RPSA (IntAct/CORUM) [PMID 14681386, 14681455, 15883184, 25901680, 30075139]; RSL1D1 (CORUM) [PMID 12777385]; SCYL2 (CORUM) [PMID 12777385]; SLC25A5 (CORUM) [PMID 12777385]; SNU13 (CORUM) [PMID 12777385]; SRP14 (CORUM) [PMID 12777385]; SRPK1 (CORUM) [PMID 12777385]; TCOF1 (CORUM) [PMID 12777385]; TOP1 (CORUM) [PMID 12777385]; TUBA1A (CORUM) [PMID 12777385]; TUBB1 (CORUM) [PMID 12777385]; TUFM (CORUM) [PMID 12777385]; U2AF1 (CORUM) [PMID 12777385]; U2AF2 (CORUM) [PMID 12777385].
RPS12 is in a complex with UBA52 (CORUM) [PMID 14681386]; YBX1 (CORUM) [PMID 12777385].